Phenotype: utilization of carbon source: decreased (xylose)
Species: Saccharomyces cerevisiae S288C
Database: Saccharomyces Genome Database phenotype annotations
Parent terms: is a utilization of carbon source: decreased

Genes whose perturbation gives this phenotype (2):
- PEX3 (Pex3p): null, classical genetics, YPX PMID:32227552
- CTA1 (catalase A): null, classical genetics, YPX PMID:32227552
